P-type potassium transmembrane transporter activity
Xenopus tropicalis, Gene Ontology annotations

Enables the transfer of a solute or solutes from one side of a membrane to the other according to the reaction: ATP + H2O + K+(out) = ADP + phosphate + K+(in).

Identifier: GO:0008556
Synonyms: ATP-dependent potassium transmembrane transporter activity; K+-transporting ATPase activity; potassium transmembrane transporter activity, phosphorylative mechanism; potassium transporting ATPase activity; potassium-transporting ATPase activity; potassium-uptake-ATPase activity
Parent terms: is a potassium ion transmembrane transporter activity; is a P-type ion transporter activity; is a ATPase-coupled monoatomic cation transmembrane transporter activity
Child terms with annotated genes: P-type sodium:potassium-exchanging transporter activity (5); P-type potassium:proton transporter activity (2)
Aspect: molecular function
Evidence codes: IEA electronic annotation

Genes annotated directly: enables, IEA (5):
atp1a3 atp1a1 atp1a2 atp4a atp12al
